# Mesangial cell, Fetal kidney

Organism: Homo sapiens
Source: CellMarker 2.0
Tissue: Fetal kidney
Condition: normal

Marker genes (6):
- COXFA4L2 (cytochrome c oxidase hypoxia associated subunit FA4L2): experiment (PMID 30789893)
- TINAGL1 (tubulointerstitial nephritis antigen like 1): experiment (PMID 30789893)
- PDGFRB (platelet derived growth factor receptor beta): experiment (PMID 30789893)
- GNAS (GNAS complex locus): experiment (PMID 30789893)
- ACTA2 (actin alpha 2, smooth muscle): experiment (PMID 30789893)
- REN (renin): experiment (PMID 30789893)

Cell Ontology: CL:0000650
Papers: Single-cell transcriptomics reveals gene expression dynamics of human fetal kidney development. PLoS biology 2019 (PMID 30789893)
